Organism: Homo sapiens
Source: Gene Ontology annotations
Aspect: molecular function
Evidence codes: IDA direct assay; IEA electronic annotation

Genes annotated directly (2):
- CXCR1: enables, IDA (part of interleukin-8-mediated signaling pathway; occurs in plasma membrane; directly positively regulates G protein activity) PMID:10588510; IDA PMID:10734056; IEA
- CXCR2: enables, IDA (part of interleukin-8-mediated signaling pathway; occurs in plasma membrane; directly positively regulates G protein activity) PMID:10588510; IDA PMID:10820279; IEA

GO term: interleukin-8 receptor activity
Combining with interleukin-8 and transmitting the signal from one side of the membrane to the other to initiate a change in cell activity.
Identifier: GO:0004918
Synonyms: IL-8 receptor activity; IL-8R
Parent terms: is a C-X-C chemokine receptor activity
